Compound: LY294002
Species: Homo sapiens
Database: DSigDB
Evidence: kinase inhibitor profiling, MRC panel

Targets (6):
- PIM1 (Pim-1 proto-oncogene, serine/threonine kinase): 8.0% of control activity at 10.00uM; 11.0% of control activity at 5.00uM; 3.0% of control activity at 50.00uM
- PIM3 (Pim-3 proto-oncogene, serine/threonine kinase): 13.0% of control activity at 10.00uM; 2.0% of control activity at 50.00uM
- HIPK2 (homeodomain interacting protein kinase 2): 7.0% of control activity at 50.00uM
- CSNK2A1 (casein kinase 2 alpha 1): 2.0% of control activity at 50.00uM
- GSK3B (glycogen synthase kinase 3 beta): 8.0% of control activity at 50.00uM
- PLK1 (polo like kinase 1): 4.0% of control activity at 50.00uM
